Relations of Homo sapiens RBPMS in curated interaction databases, through Pathway Commons

RBPMS interacts with ABCC4 (HPRD) [PMID 16189514]; ABCF3 (BioGRID) [PMID 26871637]; ACTMAP (IntAct/BioGRID) [PMID 32296183]; ADAM15 (IntAct/BioGRID) [PMID 25416956]; ALG13 (BioGRID) [PMID 34133714]; AMMECR1 (IntAct/BioGRID) [PMID 25416956, 31515488]; ANAPC11 (IntAct/BioGRID) [PMID 32296183]; ANKHD1 (BioGRID) [PMID 34133714]; ANKMY1 (BioGRID) [PMID 26871637]; APEX1 (BioGRID) [PMID 28986522]; APLN (BioGRID) [PMID 25416956]; ARHGAP9 (IntAct/BioGRID/HPRD) [PMID 16189514]; ARHGEF39 (IntAct/BioGRID/HPRD) [PMID 16189514]; ARID5A (IntAct/BioGRID) [PMID 25416956, 32296183]; ATN1 (IntAct/BioGRID/HPRD) [PMID 16713569]; ATP6V0D1 (IntAct/BioGRID) [PMID 27107012]; ATP6V0E2 (BioGRID) [PMID 25416956]; ATXN1 (IntAct/BioGRID/HPRD) [PMID 16713569, 25416956, 32296183, 32814053]; ATXN1L (BioGRID) [PMID 16713569]; ATXN2 (BioGRID) [PMID 33961781]; ATXN3 (IntAct) [PMID 32814053]; ATXN7L2 (BioGRID) [PMID 32296183]; B2M (IntAct) [PMID 20064372]; BAG4 (BioGRID) [PMID 34133714]; BANP (IntAct/BioGRID) [PMID 25416956].
RBPMS interacts with BBS2 (IntAct/BioGRID) [PMID 25416956]; BCAS2 (BioGRID) [PMID 34133714]; BCL6B (IntAct/BioGRID) [PMID 25416956]; BHLHE40 (IntAct/BioGRID) [PMID 25416956]; BOLL (IntAct/BioGRID) [PMID 25416956]; BUB1 (IntAct/BioGRID) [PMID 26496610]; C10orf55 (IntAct/BioGRID) [PMID 32296183]; C11orf87 (IntAct/BioGRID) [PMID 25416956, 32296183]; C1orf94 (IntAct/BioGRID/HPRD) [PMID 16189514, 25416956]; C22orf39 (IntAct/BioGRID) [PMID 25416956]; CAMK2A (IntAct/BioGRID) [PMID 32296183]; CAMK2B (IntAct/BioGRID) [PMID 25416956]; CCDC120 (IntAct/BioGRID) [PMID 32296183]; CCER1 (IntAct/BioGRID/HPRD) [PMID 16189514]; CCL14 (BioGRID) [PMID 34133714]; CCNG1 (IntAct/BioGRID) [PMID 25416956]; CCNK (IntAct/BioGRID) [PMID 16189514, 25416956]; CDC23 (IntAct/BioGRID/HPRD) [PMID 16189514, 25416956]; CDC42EP1 (IntAct/BioGRID/HPRD) [PMID 16189514]; CDK6 (BioGRID) [PMID 27107012]; CEP55 (BioGRID) [PMID 34133714]; CHCHD7 (IntAct/BioGRID) [PMID 27107012]; CIMIP1 (IntAct/BioGRID) [PMID 32296183]; CIMIP2B (IntAct/BioGRID) [PMID 32296183]; CLPP (IntAct/BioGRID) [PMID 32296183].
RBPMS interacts with CNNM3 (IntAct/BioGRID/HPRD) [PMID 16189514, 32296183]; COL8A1 (IntAct/BioGRID) [PMID 32296183]; CPEB2 (BioGRID) [PMID 34133714]; CPSF7 (BioGRID) [PMID 34133714]; CRBN (IntAct/BioGRID) [PMID 25416956]; CREB5 (IntAct/BioGRID) [PMID 25416956, 32296183]; CRX (IntAct/BioGRID) [PMID 27107012]; CRYBA1 (IntAct/BioGRID) [PMID 25416956]; CSN3 (IntAct/BioGRID) [PMID 25416956, 31515488]; CSNK1G2-AS1 (BioGRID) [PMID 25416956]; CYBA (BioGRID) [PMID 25416956]; DAZAP2 (IntAct/BioGRID/HPRD) [PMID 16189514, 25416956, 27107012, 32296183]; DCAF8 (IntAct/BioGRID) [PMID 25416956]; DCDC2B (IntAct/BioGRID) [PMID 25416956]; DCTN5 (IntAct/BioGRID) [PMID 25416956]; DDX28 (BioGRID) [PMID 34133714]; DMRT3 (IntAct/BioGRID) [PMID 25416956]; DMRTB1 (BioGRID) [PMID 30217970, 34133714]; DNTTIP2 (BioGRID) [PMID 34133714]; DOK3 (IntAct/BioGRID) [PMID 25416956]; DOK6 (IntAct/BioGRID) [PMID 25416956]; DPYSL4 (IntAct/BioGRID) [PMID 25416956]; DTX2 (IntAct/BioGRID/HPRD) [PMID 16189514, 25416956]; DVL2 (IntAct/BioGRID/HPRD) [PMID 16189514, 27107012]; DYNC1I1 (BioGRID) [PMID 34133714].
RBPMS interacts with EAF2 (IntAct/BioGRID) [PMID 27107012]; EFEMP2 (IntAct/BioGRID) [PMID 25416956]; EGLN3 (IntAct) [PMID 17986458]; ENKD1 (IntAct/BioGRID/HPRD) [PMID 16189514]; ESR2 (BioGRID) [PMID 29509190]; ESRP1 (IntAct/BioGRID) [PMID 28514442, 33961781]; EWSR1 (IntAct/BioGRID/HPRD) [PMID 16189514]; EXOSC1 (BioGRID) [PMID 30217970, 34133714]; EXOSC7 (BioGRID) [PMID 34133714]; EYA2 (IntAct/BioGRID/HPRD) [PMID 16189514]; FAM120A (BioGRID) [PMID 34133714]; FAM124B (IntAct/BioGRID) [PMID 25416956]; FAM168A (IntAct/BioGRID) [PMID 25416956, 32296183]; FASTK (BioGRID/HPRD) [PMID 16189514]; FBF1 (IntAct/BioGRID) [PMID 25416956]; FBXL18 (IntAct/BioGRID) [PMID 25416956, 27107012]; FEM1A (BioGRID) [PMID 33961781]; FNDC11 (IntAct/BioGRID) [PMID 25416956]; FOXA1 (BioGRID) [PMID 30572598]; FOXC2 (IntAct/BioGRID) [PMID 25416956]; FOXP3 (IntAct/BioGRID) [PMID 25416956, 25910212, 29892012, 31515488]; FOXS1 (IntAct/BioGRID/HPRD) [PMID 16189514, 29892012]; FRG1 (IntAct/BioGRID) [PMID 21516116]; FXR2 (IntAct/BioGRID/HPRD) [PMID 16189514]; GATA1 (IntAct/BioGRID) [PMID 27107012].
RBPMS interacts with GATA2 (IntAct/BioGRID) [PMID 32296183]; GATAD2B (BioGRID) [PMID 21516116]; GCM2 (IntAct/BioGRID) [PMID 25416956, 25910212, 29892012, 31515488]; GLIS2 (IntAct/BioGRID) [PMID 32296183]; GLYCTK (IntAct/BioGRID) [PMID 25416956]; GPATCH2L (IntAct/BioGRID) [PMID 25416956]; GPS2 (IntAct/BioGRID) [PMID 25416956]; GRAP (IntAct/BioGRID) [PMID 25416956]; GRAP2 (IntAct/BioGRID/HPRD) [PMID 16189514, 27107012]; GSE1 (IntAct/BioGRID) [PMID 16189514, 29892012]; GSTZ1 (IntAct/BioGRID) [PMID 28514442, 33961781]; HAO2 (IntAct/BioGRID) [PMID 28514442, 33961781]; HCK (IntAct/BioGRID) [PMID 32296183]; HDLBP (BioGRID) [PMID 36244648]; HEY2 (IntAct/BioGRID) [PMID 25416956]; HEYL (IntAct/BioGRID/HPRD) [PMID 16189514, 25416956]; HIVEP1 (BioGRID) [PMID 32296183]; HNRNPLL (IntAct/BioGRID) [PMID 25416956, 26871637, 34133714]; HOXA1 (IntAct/BioGRID) [PMID 25416956]; HOXA9 (IntAct/BioGRID/HPRD) [PMID 16189514]; HOXB9 (IntAct/BioGRID/HPRD) [PMID 16189514]; HOXC8 (IntAct/BioGRID) [PMID 27107012]; HSFY1 (IntAct/BioGRID) [PMID 27107012]; HSFY2 (IntAct/BioGRID) [PMID 27107012]; HTRA4 (IntAct/BioGRID) [PMID 28514442, 33961781].
RBPMS interacts with HTT (IntAct) [PMID 32814053]; HYPK (BioGRID) [PMID 23272104]; IGF2 (IntAct/BioGRID) [PMID 25416956]; ILF3 (BioGRID) [PMID 25416956]; INCA1 (IntAct/BioGRID) [PMID 25416956, 32296183]; INIP (IntAct/BioGRID) [PMID 25416956, 29892012]; IP6K2 (IntAct/BioGRID) [PMID 25416956]; KAT5 (BioGRID) [PMID 34133714]; KCTD9 (IntAct/BioGRID) [PMID 25416956]; KIF1A (IntAct/BioGRID) [PMID 24722188]; KIR2DL4 (IntAct/BioGRID) [PMID 25416956]; KLHDC7B (IntAct/BioGRID) [PMID 32296183]; KPNA2 (IntAct/BioGRID) [PMID 25416956]; KRAS (BioGRID) [PMID 25416956]; KRTAP11-1 (IntAct/BioGRID) [PMID 32296183]; KRTAP12-1 (IntAct/BioGRID) [PMID 32296183]; KRTAP12-2 (IntAct/BioGRID) [PMID 25416956]; KRTAP12-4 (IntAct/BioGRID) [PMID 32296183]; KRTAP13-1 (BioGRID) [PMID 27107012]; KRTAP13-3 (IntAct/BioGRID) [PMID 32296183]; KRTAP15-1 (IntAct/BioGRID) [PMID 32296183]; KRTAP19-1 (IntAct/BioGRID) [PMID 32296183]; KRTAP19-3 (IntAct/BioGRID) [PMID 32296183]; KRTAP19-5 (IntAct/BioGRID) [PMID 25416956, 32296183]; KRTAP19-7 (IntAct/BioGRID) [PMID 25416956, 32296183].
RBPMS interacts with KRTAP23-1 (IntAct/BioGRID) [PMID 25416956]; KRTAP26-1 (IntAct/BioGRID) [PMID 32296183]; KRTAP3-1 (IntAct/BioGRID) [PMID 32296183]; KRTAP8-1 (IntAct/BioGRID) [PMID 25416956]; LARP4B (BioGRID) [PMID 34133714]; LASP1 (IntAct/BioGRID) [PMID 27107012, 32296183]; LGALS9C (IntAct/BioGRID) [PMID 25416956]; LINC00482 (IntAct/BioGRID) [PMID 25416956]; LINC00588 (IntAct/BioGRID) [PMID 25416956]; LINC00908 (BioGRID) [PMID 25416956]; LINC01588 (BioGRID) [PMID 25416956]; LMO4 (IntAct/BioGRID) [PMID 25416956]; LONRF1 (IntAct/BioGRID) [PMID 25416956]; LRRC41 (IntAct/BioGRID) [PMID 16189514]; LY6G5B (BioGRID) [PMID 33961781]; LZTS2 (IntAct/BioGRID/HPRD) [PMID 16189514]; MAGED1 (IntAct/BioGRID) [PMID 25416956, 27107012]; MAZ (BioGRID) [PMID 34133714]; MBNL1 (BioGRID) [PMID 34133714]; MBNL2 (BioGRID) [PMID 34133714]; MCM5 (IntAct/BioGRID) [PMID 25416956]; MCM7 (IntAct/BioGRID) [PMID 27107012]; MEIS2 (IntAct/BioGRID) [PMID 27107012]; MGAT5B (IntAct/BioGRID) [PMID 21516116, 25416956]; MKRN3 (IntAct/BioGRID) [PMID 27107012].
RBPMS interacts with MLLT10 (IntAct/BioGRID) [PMID 32296183]; MORN3 (IntAct/BioGRID) [PMID 27107012]; MRPL10 (BioGRID) [PMID 34133714]; MRPL44 (BioGRID) [PMID 34133714]; MSI2 (BioGRID) [PMID 34133714]; MSX1 (IntAct/BioGRID) [PMID 32296183]; MVP (BioGRID) [PMID 24722188]; MYH7B (IntAct/BioGRID) [PMID 32296183]; MYH9 (IntAct/BioGRID) [PMID 26496610]; MYO1C (BioGRID) [PMID 34133714]; MYOZ2 (IntAct/BioGRID) [PMID 25416956]; NAB2 (BioGRID) [PMID 25416956]; NANOG (BioGRID) [PMID 27107012]; NANOGP8 (IntAct) [PMID 27107012]; NAPRT (IntAct/BioGRID) [PMID 25416956]; NEDD9 (IntAct/BioGRID) [PMID 25416956, 27107012]; NEU4 (IntAct/BioGRID/HPRD) [PMID 16189514, 25416956]; NIP7 (BioGRID) [PMID 34133714]; NKX2-5 (IntAct/BioGRID) [PMID 32296183]; NMNAT3 (BioGRID) [PMID 33961781]; NR1D2 (IntAct/BioGRID) [PMID 25416956, 31515488]; NTAQ1 (IntAct/BioGRID) [PMID 25416956, 27107012]; NUP50 (BioGRID) [PMID 25416956]; NXF1 (BioGRID) [PMID 34133714]; NYNRIN (BioGRID) [PMID 25416956].
RBPMS interacts with OLFM4 (IntAct/BioGRID) [PMID 26186194, 28514442, 33961781]; OTX1 (IntAct/BioGRID/HPRD) [PMID 16189514, 25416956, 27107012]; PATL1 (BioGRID) [PMID 34133714]; PATZ1 (IntAct/BioGRID) [PMID 27107012, 32296183]; PCBP2 (BioGRID) [PMID 34133714]; PDLIM4 (IntAct/BioGRID/HPRD) [PMID 16189514]; PER1 (IntAct/BioGRID) [PMID 24722188, 25416956]; PGLS (BioGRID) [PMID 25416956]; PHF1 (IntAct/BioGRID/HPRD) [PMID 16189514, 25416956, 32296183]; PICALM (IntAct/BioGRID) [PMID 27107012]; PICK1 (BioGRID) [PMID 33961781]; PIH1D1 (IntAct/BioGRID) [PMID 25416956]; PIN1 (IntAct/BioGRID/HPRD) [PMID 16189514, 25416956]; PIP (BioGRID) [PMID 33961781]; PITX1 (IntAct/BioGRID/HPRD) [PMID 16189514, 24722188, 25416956, 25910212, 29892012, 31515488]; PITX2 (IntAct/BioGRID) [PMID 32296183]; PKP2 (BioGRID) [PMID 34133714]; PLAC8 (BioGRID) [PMID 25416956, 27107012]; PLSCR4 (IntAct/BioGRID) [PMID 32296183]; POGZ (IntAct/BioGRID) [PMID 25416956, 27107012, 32296183]; POLDIP3 (BioGRID) [PMID 34133714]; POLR3GL (IntAct/BioGRID) [PMID 27107012]; POM121 (IntAct/BioGRID/HPRD) [PMID 16189514, 25416956]; POM121C (BioGRID/HPRD) [PMID 16189514, 25416956]; POU4F2 (IntAct/BioGRID) [PMID 32296183].
RBPMS interacts with POU6F2 (IntAct/BioGRID) [PMID 32296183]; PPP1R16B (IntAct/BioGRID) [PMID 27107012]; PRKAA1 (IntAct/BioGRID) [PMID 25416956]; PRKAA2 (IntAct/BioGRID) [PMID 25416956]; PRKAB2 (IntAct/BioGRID) [PMID 24722188, 27107012]; PRKRA (BioGRID) [PMID 34133714]; PRMT2 (BioGRID) [PMID 26186194]; PRPF6 (BioGRID) [PMID 34133714]; PRR20A (BioGRID) [PMID 25416956, 32296183]; PRR20B (BioGRID) [PMID 25416956, 32296183]; PRR20C (IntAct/BioGRID) [PMID 25416956, 32296183]; PRR20D (IntAct/BioGRID) [PMID 25416956, 32296183]; PRR20E (BioGRID) [PMID 25416956, 32296183]; PRR35 (IntAct/BioGRID) [PMID 32296183]; PRRC2B (BioGRID) [PMID 34133714]; PSG11 (BioGRID) [PMID 32296183]; PSMF1 (IntAct/BioGRID) [PMID 27107012]; PTBP3 (BioGRID) [PMID 34133714]; QKI (IntAct/BioGRID/HPRD) [PMID 16713569, 25416956, 27107012, 30217970, 31515488, 34133714]; R3HDM2 (IntAct/BioGRID) [PMID 25416956]; RABL6 (IntAct/BioGRID/HPRD) [PMID 16189514]; RAD54L2 (IntAct/BioGRID) [PMID 21516116, 32296183]; RAF1 (BioGRID) [PMID 36244648]; RAMAC (IntAct/BioGRID/HPRD) [PMID 16189514]; RAN (BioGRID) [PMID 34133714].
RBPMS interacts with RBFOX1 (IntAct/BioGRID) [PMID 24722188, 25416956, 32296183]; RBFOX2 (IntAct/BioGRID/HPRD) [PMID 16189514, 26186194, 28514442, 30217970, 32296183, 33961781 and 1 more]; RBM22 (BioGRID) [PMID 34133714]; RBM24 (IntAct/BioGRID) [PMID 32296183]; RBM42 (BioGRID) [PMID 34133714]; RBM46 (IntAct/BioGRID) [PMID 21516116, 31515488]; RBM47 (BioGRID) [PMID 29395067]; RBM7 (BioGRID) [PMID 34133714]; RBPMS2 (IntAct/BioGRID) [PMID 28514442, 32296183, 33961781]; RDH12 (IntAct/BioGRID) [PMID 25416956, 25910212]; RDX (BioGRID) [PMID 34133714]; RHOBTB3 (IntAct/BioGRID) [PMID 25416956, 31515488]; RHOXF2 (IntAct/BioGRID/HPRD) [PMID 16189514, 25416956, 32296183]; RIPPLY1 (IntAct/BioGRID) [PMID 25416956]; RNF20 (BioGRID) [PMID 34133714]; ROR2 (BioGRID) [PMID 25416956]; RPP25 (IntAct/BioGRID) [PMID 32296183]; RPS27A (BioGRID) [PMID 34133714]; RTP5 (IntAct/BioGRID) [PMID 25416956]; RUSC1 (IntAct/BioGRID) [PMID 25416956, 31515488, 32296183]; SBF2 (IntAct/BioGRID) [PMID 25416956]; SEMA4G (IntAct/BioGRID) [PMID 25416956, 27107012]; SERF2 (IntAct/BioGRID/HPRD) [PMID 16189514, 27107012]; SF1 (IntAct/BioGRID/HPRD) [PMID 16189514, 26420826, 34133714]; SFI1 (BioGRID) [PMID 27107012].
RBPMS interacts with SH3RF2 (IntAct/BioGRID) [PMID 25416956, 31515488]; SIRPB1 (IntAct/BioGRID) [PMID 25416956]; SLAIN1 (BioGRID) [PMID 34133714]; SLC25A48 (IntAct/BioGRID) [PMID 32296183]; SLIRP (BioGRID) [PMID 34133714]; SMAD3 (IntAct/BioGRID) [PMID 27107012]; SMAP1 (IntAct/BioGRID) [PMID 32296183]; SMARCC2 (BioGRID) [PMID 34133714]; SMUG1 (IntAct/BioGRID/HPRD) [PMID 16189514, 32296183]; SNHG29 (BioGRID) [PMID 25416956]; SNRNP35 (HPRD) [PMID 16189514]; SNRPB (IntAct/BioGRID) [PMID 25416956, 34133714]; SNRPC (IntAct/BioGRID) [PMID 25416956, 32296183, 34133714]; SNRPG (BioGRID) [PMID 34133714]; SNRPN (BioGRID) [PMID 34133714]; SNW1 (BioGRID) [PMID 34133714]; SPATA46 (IntAct/BioGRID) [PMID 25416956]; SPATA8 (IntAct/BioGRID) [PMID 21516116, 25416956]; SPG7 (IntAct/BioGRID) [PMID 25416956]; SPMIP6 (IntAct/BioGRID) [PMID 25416956]; SPMIP9 (IntAct/BioGRID/HPRD) [PMID 16189514, 25416956, 32296183]; STRBP (IntAct/BioGRID) [PMID 16189514, 25416956, 26871637, 31515488]; TBX6 (IntAct/BioGRID) [PMID 24722188, 25416956, 32296183]; TCEA2 (IntAct/BioGRID) [PMID 32296183]; TCF7L2 (IntAct/BioGRID) [PMID 27107012].
RBPMS interacts with TEKT5 (IntAct/BioGRID) [PMID 32296183]; TENT2 (IntAct/BioGRID) [PMID 25416956]; TFG (IntAct/BioGRID) [PMID 25416956, 27107012]; TIE1 (IntAct/BioGRID) [PMID 25416956]; TINAGL1 (IntAct/BioGRID) [PMID 25416956]; TLE5 (IntAct/BioGRID) [PMID 25416956, 27107012, 32296183]; TMEM42 (IntAct/BioGRID) [PMID 32296183]; TMSB4X (BioGRID) [PMID 25416956]; TNS2 (IntAct/BioGRID) [PMID 27107012]; TOLLIP (IntAct/BioGRID/HPRD) [PMID 16189514, 25416956]; TOR1AIP2 (IntAct/BioGRID) [PMID 25416956]; TRAF4 (IntAct/BioGRID) [PMID 27107012]; TRIM31 (BioGRID) [PMID 34650049]; TRIP13 (IntAct/BioGRID/HPRD) [PMID 16189514]; TSC1 (IntAct/BioGRID) [PMID 32296183]; TSFM (HPRD) [PMID 16189514]; TSG101 (IntAct/BioGRID) [PMID 27107012]; TSGA10IP (IntAct/BioGRID) [PMID 32296183]; TSPYL6 (IntAct/BioGRID) [PMID 32296183]; TTLL10 (IntAct/BioGRID) [PMID 25416956]; TUSC2 (IntAct/BioGRID) [PMID 25416956, 29892012]; TXNL4A (BioGRID) [PMID 34133714]; UBAP2 (IntAct/BioGRID) [PMID 32296183]; UNKL (BioGRID) [PMID 34133714]; VENTX (IntAct/BioGRID) [PMID 25416956, 27107012, 31515488].
RBPMS interacts with VEZF1 (IntAct/BioGRID) [PMID 32296183]; VGLL3 (IntAct/BioGRID) [PMID 32296183]; VHL (IntAct/BioGRID) [PMID 17986458, 22234250]; VHLL (IntAct/BioGRID) [PMID 25416956, 32296183]; VPS37C (IntAct/BioGRID) [PMID 25416956, 32296183]; WARS2 (HPRD) [PMID 16189514]; WBP4 (BioGRID) [PMID 34133714]; WDR54 (BioGRID) [PMID 25416956]; WDR90 (IntAct/BioGRID) [PMID 25416956]; YPEL3 (BioGRID) [PMID 25416956]; YTHDF1 (BioGRID) [PMID 34133714]; ZBTB32 (IntAct/BioGRID) [PMID 25416956, 26871637, 30886144, 32296183]; ZC3H10 (IntAct/BioGRID/HPRD) [PMID 16189514, 25416956]; ZIC1 (IntAct/BioGRID) [PMID 32296183]; ZMAT5 (BioGRID) [PMID 34133714]; ZNF34 (BioGRID) [PMID 32296183]; ZNF385C (IntAct/BioGRID) [PMID 25416956]; ZNF488 (IntAct/BioGRID) [PMID 25416956, 31515488]; ZNF581 (IntAct/BioGRID/HPRD) [PMID 16189514, 25416956, 27107012, 32296183]; ZRANB1 (BioGRID) [PMID 35944360].